# galactosemia 4

Organism: Caenorhabditis elegans
Source: Alliance of Genome Resources disease annotations
Evidence codes: IEA electronic annotation

A galactosemia characterized by persistent congenital galactosemia due to deficiency of the enzyme galactose mutarotase that has material basis in homozygous or compound heterozygous mutation in the GALM gene on chromosome 2p22.

Associated genes (2):
- C01B4.6 (Aldose 1-epimerase): implicated via orthology, IEA based on GALM (Hsa)
- Y19D10A.16 (Aldose 1-epimerase): implicated via orthology, IEA based on GALM (Hsa)

Identifier: DOID:0060969
Synonyms: GALAC4; galactosemia IV; galactosemia type 4; galactose mutarotase deficiency; GALM deficiency; GALM-RELATED CONDITION
Parent terms: is a galactosemia
